CD4+ T helper cell, Lung, Lung Cancer
Mus musculus, CellMarker 2.0

Papers: Lipopolysaccharide-Mediated Chronic Inflammation Promotes Tobacco Carcinogen-Induced Lung Cancer and Determines the Efficacy of Immunotherapy. Cancer research 2020 (PMID 33122306)
Tissue: Lung
Condition: Lung Cancer

Marker genes (3):
- Cd4 (CD4 antigen): experiment (PMID 33122306)
- IFN-γ: experiment (PMID 33122306)
- Il17a (interleukin 17A): experiment (PMID 33122306)
